# DNA damage response signal transduction by p53 class mediator resulting in cell cycle arrest

Organism: Homo sapiens
Source: miEAA, miRPathDB GO Biological process mature

microRNAs (45):
hsa-miR-363-3p, hsa-miR-32-5p, hsa-miR-19a-3p, hsa-miR-29a-3p, hsa-miR-574-3p, hsa-miR-6805-5p, hsa-miR-25-3p, hsa-miR-3659, hsa-miR-203a-5p, hsa-miR-6887-5p, hsa-miR-663a, hsa-miR-6755-5p, hsa-miR-125a-5p, hsa-miR-182-5p, hsa-miR-410-3p, hsa-miR-17-5p, hsa-miR-4447, hsa-miR-185-5p, hsa-miR-376c-3p, hsa-miR-4428, hsa-miR-367-3p, hsa-miR-429, hsa-miR-519c-3p, hsa-miR-200c-3p, hsa-miR-20b-5p,
hsa-miR-572, hsa-miR-30a-5p, hsa-miR-6885-5p, hsa-miR-4472, hsa-miR-935, hsa-miR-34a-5p, hsa-miR-223-3p, hsa-miR-148a-3p, hsa-miR-106b-5p, hsa-miR-92a-3p, hsa-miR-5003-5p, hsa-miR-6740-5p, hsa-miR-519a-3p, hsa-miR-125b-5p, hsa-miR-130b-3p, hsa-miR-106a-5p, hsa-miR-152-3p, hsa-miR-212-3p, hsa-miR-20a-5p, hsa-miR-328-5p
